Disease: partial lipodystrophy
Species: Xenopus tropicalis
Database: Alliance of Genome Resources disease annotations
Description: A lipodystrophy that is characterized by partial loss of adipose tissue.
Identifier: DOID:0080299
Synonyms: APLD; Barraquer-Simons Syndrome; Lipodystrophy, Cephalothoracic Type; partial lipodystrophy, acquired; progressive partial lipodystrophy
Parent terms: is a lipodystrophy
Child terms with annotated genes: familial partial lipodystrophy (13)
Evidence codes: IEA electronic annotation

Associated genes (1):
- lmnb2 (lamin B2): implicated via orthology, IEA based on LMNB2 (Hsa)

Further genes annotated to more specific terms (12):
- adra2a (adrenoceptor alpha 2A)
- cav1 (caveolin 1)
- cidec (cell death inducing DFFA like effector c)
- lipe (lipase, hormone-sensitive)
- lmna (lamin A/C)
- lmnb1 (lamin B1)
- lmnb3 (lamin B3)
- notch3 (notch 3)
- plaat4 (phospholipase A and acyltransferase 4)
- plin1 (perilipin 1)
- pparg (peroxisome proliferator activated receptor gamma)
- zmpste24 (zinc metallopeptidase STE24)
